# oxidative stress induced gene expression via nrf2

Organism: Homo sapiens
Source: Harmonizome dataset Biocarta Pathways
Set type: pathway
Association: protein-pathway associations from curated pathways
Measurement: association by literature curation

Genes (18):
JUN, MAFF, GSTA2, PRKCA, CREB1, PRKCB, HMOX2, MAFG, UGT1A6, KEAP1, HMOX1, NFE2L2, AKR7A2, MAFK, CRYZ, POR, FOS, FXYD2

Link: http://cgap.nci.nih.gov/Pathways/BioCarta/h_arenrf2Pathway
